Organism: Mus musculus
Source: CellMarker 2.0
Tissue: Enteric neural crest
Condition: normal

Marker genes (3):
- HU: experiment (PMID 31442438)
- TUJ1: experiment (PMID 31442438)
- Uchl1 (ubiquitin carboxy-terminal hydrolase L1): reported as PGP9.5; experiment (PMID 31442438)

Cell type: Pan-neuronal cell, Enteric neural crest
Papers: Activation of Hedgehog Signaling Promotes Development of Mouse and Human Enteric Neural Crest Cells, Based on Single-Cell Transcriptome Analyses. Gastroenterology 2019 (PMID 31442438)
